HLA-DQB1 (Homo sapiens): relations recorded in curated interaction databases

HLA-DQB1 interacts with APOM (BioGRID) [PMID 33961781]; ASIC4 (BioGRID) [PMID 33961781]; ATP2A1 (BioGRID) [PMID 33961781]; BTNL2 (BioGRID) [PMID 33961781]; CD1A (BioGRID) [PMID 33961781]; CD4 (HPRD) [PMID 11535811]; CD74 (IntAct/HPRD) [PMID 16242130, 17629515]; CLEC2D (BioGRID) [PMID 33961781]; CLSTN3 (BioGRID) [PMID 33961781]; CNNM3 (BioGRID) [PMID 33961781]; CNNM4 (BioGRID) [PMID 33961781]; CPT1A (BioGRID) [PMID 33961781]; DDX39A (BioGRID) [PMID 32393512]; DNAJB9 (BioGRID) [PMID 33961781]; DNASE1L1 (BioGRID) [PMID 33961781]; ECEL1 (BioGRID) [PMID 33961781]; FANCD2 (BioGRID) [PMID 33961781]; FANCI (BioGRID) [PMID 33961781]; GBF1 (BioGRID) [PMID 33961781]; GGH (BioGRID) [PMID 33961781]; GXYLT1 (BioGRID) [PMID 33961781]; HCRT (BIND/IntAct/HPRD) [PMID 14769912]; HEATR1 (BioGRID) [PMID 33961781]; HEATR6 (BioGRID) [PMID 33961781]; HLA-A (BioGRID) [PMID 33961781].
HLA-DQB1 interacts with HLA-B (BioGRID) [PMID 33961781]; HLA-C (BioGRID) [PMID 33961781]; HLA-DMB (BioGRID) [PMID 33961781]; HLA-DPA1 (BioGRID) [PMID 33961781]; HLA-DQA1 (BIND/IntAct/BioGRID/HPRD) [PMID 11376336, 14769912, 15020763, 17629515, 29997244, 33961781]; HLA-DQA2 (HPRD) [PMID 9036956]; HLA-DRA (BioGRID) [PMID 33961781]; HLA-DRB1 (BioGRID) [PMID 33961781]; HLA-DRB3 (BioGRID) [PMID 33961781]; HLA-F (BioGRID) [PMID 33961781]; HLA-G (BioGRID) [PMID 33961781]; IDS (BioGRID) [PMID 33961781]; INS (HPRD) [PMID 11376336]; INTS4 (BioGRID) [PMID 33961781]; INTS8 (BioGRID) [PMID 33961781]; ITGA6 (BioGRID) [PMID 33961781]; ITM2C (BioGRID) [PMID 33961781]; KCNJ8 (BioGRID) [PMID 33961781]; MAN1A1 (BioGRID) [PMID 33961781]; MAN1B1 (BioGRID) [PMID 33961781]; MOGS (BioGRID) [PMID 33961781]; MON2 (BioGRID) [PMID 33961781]; MROH1 (BioGRID) [PMID 33961781]; NAAA (BioGRID) [PMID 33961781]; NCAPG2 (BioGRID) [PMID 33961781].
HLA-DQB1 interacts with NCSTN (BioGRID) [PMID 33961781]; NDUFA12 (BioGRID) [PMID 33961781]; NDUFA9 (BioGRID) [PMID 33961781]; NDUFB8 (BioGRID) [PMID 33961781]; NDUFB9 (BioGRID) [PMID 33961781]; NOMO1 (BioGRID) [PMID 33961781]; NR2F2 (BioGRID) [PMID 33961781]; NXPH1 (BioGRID) [PMID 33961781]; PI15 (BioGRID) [PMID 33961781]; PIPSL (BioGRID) [PMID 33961781]; POLD3 (BioGRID) [PMID 33961781]; PON2 (BioGRID) [PMID 33961781]; SARAF (BioGRID) [PMID 33961781]; SDF2L1 (BioGRID) [PMID 33961781]; SEMA4F (BioGRID) [PMID 33961781]; SFTPC (BioGRID) [PMID 33961781]; SGCB (BioGRID) [PMID 33961781]; SIRPD (BioGRID) [PMID 33961781]; SLC1A1 (BioGRID) [PMID 33961781]; SLC25A4 (BioGRID) [PMID 33961781]; SSBP2 (BioGRID) [PMID 33961781]; TAPBP (BioGRID) [PMID 33961781]; TMEM106A (BioGRID) [PMID 33961781]; TMEM106C (BioGRID) [PMID 33961781]; TMEM131L (BioGRID) [PMID 33961781].
HLA-DQB1 interacts with TMEM30A (BioGRID) [PMID 33961781]; TMEM87A (BioGRID) [PMID 33961781]; TMPRSS4 (BioGRID) [PMID 34709727]; TUBA1A (BioGRID) [PMID 33961781]; UGT1A7 (BioGRID) [PMID 33961781].